# protein localization to plasma membrane raft

Organism: Macaca mulatta
Source: Gene Ontology annotations
Aspect: biological process
Evidence codes: IEA electronic annotation

A process in which a protein is transported to, or maintained in, a location within a plasma membrane raft.

Genes annotated directly (1):
- MYADM (myeloid associated differentiation marker): involved in, IEA

Identifier: GO:0044860
Parent terms: is a protein localization to membrane raft; is a protein localization to cell periphery
